# Ceramide signaling pathway

Organism: Mus musculus
Source: NCI-Nature Pathway Interaction Database, Enrichment Map gene sets
Note: members projected from human orthologs

Genes (47):
- Eif2a (eukaryotic translation initiation factor 2A)
- Prkra (protein kinase, interferon inducible double stranded RNA dependent activator)
- Raf1 (Raf1 proto-oncogene, serine/threonine kinase)
- Ripk1 (receptor (TNFRSF)-interacting serine-threonine kinase 1)
- Mapk1 (mitogen-activated protein kinase 1)
- Fadd (Fas associated via death domain)
- Nfkbia (nuclear factor of kappa light polypeptide gene enhancer in B cells inhibitor, alpha)
- Smpd3 (sphingomyelin phosphodiesterase 3, neutral)
- Tnf (tumor necrosis factor)
- Egf (epidermal growth factor)
- Pawr (pro-apoptotic WT1 regulator)
- Myc (Myc proto-oncogene, bHLH transcription factor)
- Asah1 (N-acylsphingosine amidohydrolase 1)
- Eif2ak2 (eukaryotic translation initiation factor 2-alpha kinase 2)
- Nsmaf (neutral sphingomyelinase (N-SMase) activation associated factor)
- Prkcz (protein kinase C, zeta)
- Mapk3 (mitogen-activated protein kinase 3)
- Rela (Rela proto-oncogene, NFKB subunit)
- Smpd1 (sphingomyelin phosphodiesterase 1, acid lysosomal)
- Bax (BCL2-associated X protein)
- Ctsd (cathepsin D)
- Bad (BCL2-associated agonist of cell death)
- Rb1 (RB transcriptional corepressor 1)
- Map2k4 (mitogen-activated protein kinase kinase 4)
- Sphk2 (sphingosine kinase 2)
- Prkcd (protein kinase C, delta)
- Tradd (TNFRSF1A-associated via death domain)
- Akt1 (Akt serine/threonine kinase 1)
- Nfkb1 (nuclear factor of kappa light polypeptide gene enhancer in B cells 1, p105)
- Tnfrsf1a (tumor necrosis factor receptor superfamily, member 1a)
- Bcl2 (B cell leukemia/lymphoma 2)
- Map4k4 (mitogen-activated protein kinase kinase kinase kinase 4)
- Madd (MAP-kinase activating death domain)
- Bid (BH3 interacting domain death agonist)
- Pdgfa (platelet derived growth factor, alpha)
- Aifm1 (apoptosis-inducing factor, mitochondrion-associated 1)
- Igf1 (insulin-like growth factor 1)
- Traf2 (TNF receptor-associated factor 2)
- Cradd (CASP2 and RIPK1 domain containing adaptor with death domain)
- Map3k1 (mitogen-activated protein kinase kinase kinase 1)
- Birc3 (baculoviral IAP repeat-containing 3)
- Map2k2 (mitogen-activated protein kinase kinase 2)
- Bag4 (BCL2-associated athanogene 4)
- Map2k1 (mitogen-activated protein kinase kinase 1)
- Mapk8 (mitogen-activated protein kinase 8)
- Casp8 (caspase 8)
- Ksr1 (kinase suppressor of ras 1)
